# NONMMUG039513

Organism: Mus musculus
Source: miEAA, NPInter mature

microRNAs (9):
mmu-miR-134-5p mmu-miR-362-5p mmu-miR-542-3p mmu-miR-141-3p mmu-miR-200a-3p mmu-miR-335-5p mmu-miR-6413 mmu-miR-151-3p mmu-miR-500-3p
